GO term: basement membrane assembly
Species: Drosophila melanogaster
Database: Gene Ontology annotations
Description: The aggregation, arrangement and bonding together of a set of components to form a basement membrane, a part of the extracellular region that consists of a thin layer of dense material found in various animal tissues interposed between the cells and the adjacent connective tissue.
Identifier: GO:0070831
Parent terms: is a basement membrane organization; is a extracellular matrix assembly
Child terms with annotated genes: basement membrane assembly involved in embryonic body morphogenesis (1)
Aspect: biological process
Evidence codes: IBA biological aspect of ancestor; IMP mutant phenotype

Genes annotated directly (6):
- Crag (Calmodulin-binding protein related to a Rab3 GDP/GTP exchange protein): involved in, IMP PMID:18331716
- LanB1 (LanB1): involved in, IMP PMID:19906841; IMP PMID:28683315; IBA
- LanB2 (Laminin B2): involved in, IMP PMID:21387145
- prc (pericardin): involved in, IMP PMID:29685999
- Pxn (Peroxidasin): involved in, IMP PMID:22842973
- SPARC (Secreted protein, acidic, cysteine-rich): involved in, IMP PMID:25529377

Further genes annotated to more specific terms (1):
- Ndg (Nidogen)
